GO term: necroptotic process
Species: Caenorhabditis elegans
Database: Gene Ontology annotations
Description: A programmed necrotic cell death process which begins when a cell receives a signal (e.g. a ligand binding to a death receptor or to a Toll-like receptor), and proceeds through a series of biochemical events (signaling pathways), characterized by activation of receptor-interacting serine/threonine-protein kinase 1 and/or 3 (RIPK1/3, also called RIP1/3) and by critical dependence on mixed lineage kinase domain-like (MLKL), and which typically lead to common morphological features of necrotic cell death. The process ends when the cell has died. The process is divided into a signaling phase, and an execution phase, which is triggered by the former.
Identifier: GO:0070266
Synonyms: RIPK1-mediated regulated necrosis
Parent terms: is a programmed necrotic cell death
Child terms with annotated genes: necroptotic signaling pathway (1)
Aspect: biological process
Evidence codes: IGI genetic interaction

Genes annotated directly (12):
- clp-1 (Calpain clp-1): involved in, IGI with mec-4 PMID:22157748
- dpy-23 (AP-2 complex subunit mu): involved in, IGI with mec-4 PMID:22157748
- dyn-1 (Dynamin): involved in, IGI with mec-4 PMID:22157748
- lgg-1 (Protein lgg-1): involved in, IGI with mec-4 PMID:22157748; IGI with mec-4, snt-1 PMID:22157748; IGI with mec-4, unc-57 PMID:22157748
- rme-1 (Dynamin-type G domain-containing protein): involved in, IGI with mec-4 PMID:22157748
- snt-1 (C2 domain-containing protein;Synaptotagmin-1): involved in, IGI with deg-3 PMID:22157748; IGI with mec-4 PMID:22157748
- unc-104 (Kinesin-like protein unc-104): involved in, IGI with deg-3 PMID:22157748; IGI with mec-4 PMID:22157748
- unc-11 (Phosphatidylinositol-binding clathrin assembly protein unc-11): involved in, IGI with mec-4 PMID:22157748
- unc-116 (Kinesin heavy chain): involved in, IGI with WB:WBGene00000278, mec-4 PMID:22157748; IGI with deg-3 PMID:22157748; IGI with mec-4 PMID:22157748
- unc-26 (Synaptojanin): involved in, IGI with mec-4 PMID:22157748
- unc-57 (Endophilin-A homolog): involved in, IGI with deg-3 PMID:22157748; IGI with mec-4 PMID:22157748
- vha-2 (V-type proton ATPase 16 kDa proteolipid subunit c 3): involved in, IGI with mec-4 PMID:22157748

Further genes annotated to more specific terms (1):
Y53F4B.1
